Gene list: recurrent corneal erosions
Species: Homo sapiens
Database: Harmonizome dataset HPO Gene-Disease Associations
Description: The presence of recurrent corneal epithelial erosions. Although most corneal epithelial defects heal quickly, some may show recurrent ulcerations. (Human Phenotype Ontology, HP_0000495)
Link: http://compbio.charite.de/hpoweb/showterm?id=HP:0000495
Set type: phenotype
Association: gene-phenotype associations by mapping disease genes to disease phenotypes
Measurement: association by data aggregation

Genes (12):
- CHST6 (carbohydrate sulfotransferase 6)
- CTNS (cystinosin, lysosomal cystine transporter)
- ELP1 (elongator acetyltransferase complex subunit 1)
- FGF10 (fibroblast growth factor 10)
- FGFR2 (fibroblast growth factor receptor 2)
- FGFR3 (fibroblast growth factor receptor 3)
- FOXC2 (forkhead box C2)
- GJB2 (gap junction protein beta 2)
- MBTPS2 (membrane bound transcription factor peptidase, site 2)
- MPV17 (mitochondrial inner membrane protein MPV17)
- NTRK1 (neurotrophic receptor tyrosine kinase 1)
- TGFBI (transforming growth factor beta induced)
